(-)-Epigallocatechin gallate
Homo sapiens, DSigDB

Evidence: PubChem bioassay activity

Targets (17):
- AR (androgen receptor): Potency 27.3616 uM; Ratio Potency (uM) 43.7587 uM
- BAZ2B (bromodomain adjacent to zinc finger domain 2B): Potency 8.9125 uM
- DLD (dihydrolipoamide dehydrogenase)
- EHMT2 (euchromatic histone lysine methyltransferase 2): Potency 1.7783 uM
- EIF4H (eukaryotic translation initiation factor 4H)
- GALK1 (galactokinase 1): Potency 10.0 uM
- GNAO1 (G protein subunit alpha o1)
- MAPT (microtubule associated protein tau): Potency 12.5893 uM
- MCL1 (MCL1 apoptosis regulator, BCL2 family member)
- MPI (mannose phosphate isomerase)
- NFKB1 (nuclear factor kappa B subunit 1): Potency 12.5893 uM
- PABPC1 (poly(A) binding protein cytoplasmic 1)
- POLB (DNA polymerase beta): Potency 0.4467 uM
- RGS4 (regulator of G protein signaling 4)
- RGS7 (regulator of G protein signaling 7)
- RGS8 (regulator of G protein signaling 8)
- VCP (valosin containing protein)
